Relations of Homo sapiens NDST1 in MSigDB transcription factor motif sets, through Pathway Commons

NDST1 has its expression controlled by CREB1; POU2F1; STAT5A; STAT5B; TEF; TFAP2A.